ZNF716 (zinc finger protein 716)
Homo sapiens, ChEA3 tissue library, brain

Content: genes co-expressed with the factor in samples of this tissue

Co-expressed genes (300):
RP11-307A17.2, AMD1P4, AL365202.1, TNFRSF9, CASP14, NIBAN3, IKZF3, KCNK6, TCF23, KIR3DX1, GGT6, GALR1, CYP1A2, LDHAL6CP, PDE6A, HCAR1, RP11-286N22.8, C5AR2, F2RL3, TOGARAM2, SHISAL2A, NCMAP, RP5-1000K24.2, SLFN12L, TMEM236,
CTCFL, RDH16, ANKLE1, LYL1, SPN, SACK1F, LINC02898, DELEC1, CRX, MORN3, PKD1L2, SPATA6L, POTEC, PRDM7, RP1-76C18.1, SLC25A45, ANKRD10, HSD17B2, AICDA, EFCAB3, ZNF665, PRRG4, FCAR, CTC-281F24.3, OCLN,
TOR1AIP2, SEC14L6, IL12RB1, NANOG, OLA1P3, C4orf36, RP11-386I23.1, RP11-749H20.3, ADH4, TRIM73, TRA2A, GSDMA, ARHGAP15, RP11-153M7.3, CNOT9, AC004076.7, SLC30A2, UGT1A1, CA5A, UGT2A1, TMEM105, HTN1, ZNF286A, MDM4, CIROZ,
CATSPERG, ACKR2, MMS22L, GSG1, ADGRF1, COLEC11, IYD, CA6, NXNL2, ACSM2A, PAN3, RP11-44F14.1, RP11-229P13.2, C1orf167, TRIM72, RP11-551L14.4, CCDC38, CLCN3P1, MRPS17P1, DUOX2, LSM12, GIPR, PTBP2, KCNE4, C4BPB,
SLC5A1, OR7D2, AP006285.1, AP006285.2, NPFFR1, SRSF6, FCRL2, PTGIR, GTF2IP7, MEFV, USHBP1, DOCK8-AS1, ZNF969P, TEX35, AC016712.1, NLRP12, ZC3H12D, PLIN5, RAD52, FBXO48, SLC34A2, ATP8B3, STRN3, C1orf56, IAH1,
KLRK1, HTRA4, TMEM154, CASP2, CFAP107, PTPN7, XKR5, CFAP69, ALPK1, LGSN, EIF4E, TECRL, ACSM2B, TCAF2, SIGLEC10, HYAL4, PARP15, ZBTB8B, MZB1, CRACR2A, HERC2P8, MCOLN3, HERC2P5, C16orf54, SLC9A4,
SH2D3A, MRPL42, CSNK1A1, RP11-526A4.1, SCIN, AC008072.1, CYP4F8, EYS, STMND1, ACOXL, ZNF793, MEIOC, LY9, PRDM14, KLRD1, TMEM40, ARSG, C2orf81, CLEC7A, CHP2, FYB2, ST8SIA6, RP4-635E18.9, CTD-2554C21.2, CCL28,
DNAJB7, RNF125, CABP4, CLLU1, TAS2R4, MYOM3, SLC37A2, ACSM3, SLC14A2, ZC3H11D, C2CD4A, KCNA7, FANCD2, WFDC11, CCDC200, CDH17, ZNF835, CHP1, TMEM33, CLNK, LRRC74B, PCDHGA1, REXO1L1P, LAT2, OTUD6A,
SBNO1, TAF8, SPIB, NUDT19, LILRA2, NECTIN4, MTPAP, RP11-568K15.1, CTD-2206N4.4, MAP1B, AC109486.1, ADGRE2, MR1, PSMB6, DENND2C, CPN2, AP002962.1, RP11-15G8.1, POLR2J3, PIGR, CTB-159G17.3, RP11-515E23.1, TLCD2, CLEC4E, KCNJ5,
FER1L5, ZNF774, PLA2G4D, SDR42E1, SLX4IP, GCSAML, HAMP, P2RX4, ITK, DAAM1, ZNF556, NUGGC, GFI1B, C6orf132, TLK1, BMS1P2, CATSPERB, PROSER3, ARID2, CATIP, HELB, DCLRE1C, MARCKSL1P2, SPDYE16, CKS2,
TRAPPC2, PATE4, CAPZA1, FOXL2NB, SLC47A1, CA5B, SAR1A, CYSLTR1, CLEC4C, CTD-2026D20.3, TOB1, ZNF225, KLHL6, AC156455.2, FGD2, ATP6V0D2, FCRL1, ZNF292, GCNT3, SAG, EMX2, TMPRSS4, PCDHGA8, HTN3, THUMPD1,
ZBTB8A, CXADR, ADNP, RHEX, CASP10, TSLIG3C, DYNAP, RP11-153I24.5, DSG3, INSL6, GABPB2, NOTO, GBP6, TCTN2, ZFP42, SLC15A1, PCDHA4, FAM221A, IZUMO1, UGT1A7, PLA2G7, ZNF738, PINLYP, ZNF814, IDO2
